Gene set: PMC9586123-peerj-10-13986-s002.xlsx-UP FC 1 5 Cys Vs Tat-ensID
Species: Homo sapiens
Database: Enrichr library Rummagene signatures
Study: PMC9586123
Set type: gene sets mined from supplementary tables of open-access papers
Resource: https://rummagene.com/

Labelled up (112):
KCNMB1, ODAD2, ATP1B1, CDC14C, EZR, CCRL2, GBP3, KLF12, TRAM2, CMKLR1, ATXN1, CXCL10, SV2B, CFAP47, TBC1D16, CR2, SERPINE2, ENPP2, LURAP1L, CNN2, CDC14B, PIM2, MITF, DOCK6, FOXN3,
SLC35F4, DCT, F5, DEPTOR, KLHL1, DDN, DENND1B, HERC6, ULK2, ACSL4, PLXDC2, RGS16, PEX5L, CPED1, DSCAM, SLC2A4, FARP1, SELL, BZW2, SLC41A1, NYAP2, SAMSN1, TENT5C, SPTA1, CSTA,
AP1S3, GBP1, TLCD1, FOXO1, SEL1L3, KCNMA1, ATRNL1, GBP2, TEX19, LSAMP, DCC, AGTR2, SULF2, PLEKHA5, SYDE2, FBLN2, KHDRBS2, KCNK2, BLVRB, SOCS3, SGK1, GNG7, HAPLN3, GABRG1, TWSG1,
SLC25A21, CD38, ST8SIA1, MPP7, LTBP4, JCHAIN, PSD3, SPATS2L, RSPO2, ENAM, TANC1, TTC28, RORA, PIK3C2G, TNIP3, ACP3, TMEM273, ROBO1, ATP2A3, CD84, TVP23A, PKIB, VCAM1, GRIK2, IGF1,
CD300A, RIMS2, CD9, FGFR1, TBXAS1, B3GLCT, EML6, GRIA4, CABLES1, ANKS1B, TIMD4, SOX5
